protein lipidation
Saccharomyces cerevisiae S288C, Gene Ontology annotations

The covalent attachment of lipid groups to an amino acid in a protein.

Identifier: GO:0006497
Synonyms: lipid:protein modification; protein amino acid lipidation
Parent terms: is a protein modification process; part of lipoprotein biosynthetic process
Child terms with annotated genes: N-terminal protein lipidation (1); C-terminal protein lipidation (5); protein palmitoylation (8); protein myristoylation (1)
Aspect: biological process
Evidence codes: IMP mutant phenotype

Genes annotated directly (2):
- ATG21 (Atg21p): involved in, IMP PMID:15155809
- BPH1 (Bph1p): acts upstream of or within, IMP (part of autophagy; occurs in late endosome; has input ATG8) PMID:35343566

Further genes annotated to more specific terms (14):
AKR1, AKR2, ATG12, ATG16, ATG3, ATG4, ATG7, ERF2, NMT1, PFA3, PFA4, PFA5, SHR5, SWF1
